Organism: Homo sapiens
Source: Harmonizome dataset HMDB Metabolites of Enzymes
Set type: metabolite
Association: protein-metabolite associations by manual literature curation
Measurement: association by literature curation

Genes (34):
APOA1, APOA4, APOA5, APOB, APOC3, APOE, CD36, CEL, CES1, CETP, CPT1A, CPT1B, CPT2, DGAT1, DGAT2, LIPA, LIPC, LIPE, LIPF, LIPG, LPL, MGLL, MOGAT1, MOGAT2, MOGAT3,
MTTP, P4HB, PLB1, PNLIP, PNLIPRP1, PNLIPRP2, PNPLA3, PNPLA4, SLC27A1

Gene set: TG(20:1(11Z)/22:5(7Z,10Z,13Z,16Z,19Z)/22:2(13Z,16Z))
Link: http://www.hmdb.ca/metabolites/HMDB50822
